Organism: Homo sapiens
Source: Enrichr library Orphanet Augmented 2021
Set type: genes associated with a disease
Resource: http://www.orphadata.org/

Genes (101):
LBP, HJV, EPO, F2, PALM3, SERPINA7, KCNJ8, SLC22A7, HPN, FGB, FGF21, MTTP, SHC2, ZNF385B, C8A, NPC1L1, HAO2, TM6SF2, CPN1, CPB2, MLXIPL, SERPINA6, HABP2, UGT2B10, SYPL2,
HGFAC, RARRES2, SLC38A3, AHSG, CFHR4, MBL2, HPX, PLA2G12B, INHBC, SMLR1, CFHR2, AGXT2, APOB, TPPP2, ALB, KARS1P2, GYG2, SYT7, APOA5, AFP, MAT1A, ANGPTL8, VTN, PON1, UROC1,
SLC22A10, IGF2, AGT, F13B, ELOVL2, SERPINA4, SHBG, SLC28A1, HPR, UGT2B4, C2orf72, TRABD2B, SERPINA11, C8B, THPO, RGN, PTH1R, FTCD, ABCG8, AMBP, OGDHL, DAO, SLC2A2, PRODH2, UGT2B27P,
ITIH3, TTR, SERPINA5, FGA, APOC3, FGFR4, AFM, SERPINC1, F11, PKDCC, NOTUM, FGL1, CDO1, F10, PAH, APOA1, FZD4, F7, F9, CHRD, CFHR5, APCS, RBP4, FGG, SLC17A2,
FNDC4

Set: Thrombocythemia with distal limb defects ORPHA:329319
